Curated Gene Ontology annotations of one organism
Evidence codes: ISS sequence or structural similarity

inositol hexakisphosphate binding (molecular function, GO:0000822)
- TIR1 (F-box domain-containing protein): enables, ISS

auxin-activated signaling pathway (biological process, GO:0009734)
- TIR1: involved in, ISS

Organism: Populus tomentosa
